cell migration in hindbrain
Danio rerio, Gene Ontology annotations

The orderly movement of a cell that will reside in the hindbrain.

Identifier: GO:0021535
Parent terms: is a cell migration; part of hindbrain development
Child terms with annotated genes: hindbrain radial glia guided cell migration (1); hindbrain tangential cell migration (1)
Aspect: biological process
Evidence codes: IMP mutant phenotype

Genes annotated directly (5):
- cdh2 (cadherin 2, type 1, N-cadherin (neuronal)): acts upstream of or within, IMP PMID:9007241
- fgfr1a (fibroblast growth factor receptor 1a): acts upstream of or within, IMP PMID:34130286
- hoxb1a (homeobox B1a): acts upstream of or within, IMP PMID:24902847
- pard3ab (par-3 family cell polarity regulator alpha, b): acts upstream of or within, IMP PMID:17392791
- vangl2 (VANGL planar cell polarity protein 2): acts upstream of or within, IMP PMID:17392791

Further genes annotated to more specific terms (2):
arl13b, prickle1b
